Organism: Homo sapiens
Source: Enrichr library Rummagene transcription factors
Set type: gene sets mined from supplementary tables of open-access papers
Resource: https://rummagene.com/

Genes (38):
- ADCY3 (adenylate cyclase 3)
- API5 (apoptosis inhibitor 5)
- APOA5 (apolipoprotein A5)
- ARPIN (actin related protein 2/3 complex inhibitor)
- BLTP3B (bridge-like lipid transfer protein family member 3B)
- CAMTA1 (calmodulin binding transcription activator 1)
- CDC25B (cell division cycle 25B)
- CEP76 (centrosomal protein 76)
- CPSF3 (cleavage and polyadenylation specific factor 3)
- CWC25 (CWC25 spliceosome associated protein)
- CXCL9 (C-X-C motif chemokine ligand 9)
- FBXO46 (F-box protein 46)
- GPR160 (G protein-coupled receptor 160)
- GPR183 (G protein-coupled receptor 183)
- HCN4 (hyperpolarization activated cyclic nucleotide gated potassium channel 4)
- HEMGN (hemogen)
- HSPB3 (heat shock protein family B (small) member 3)
- KANSL2 (KAT8 regulatory NSL complex subunit 2)
- KMT5B (lysine methyltransferase 5B)
- LRIG2 (leucine rich repeats and immunoglobulin like domains 2)
- NAB2 (NGFI-A binding protein 2)
- NCAPG (non-SMC condensin I complex subunit G)
- PCMTD1 (protein-L-isoaspartate (D-aspartate) O-methyltransferase domain containing 1)
- PSMC3IP (PSMC3 interacting protein)
- RAB23 (RAB23, member RAS oncogene family)
- SEC24B (SEC24 homolog B, COPII component)
- SLC16A8 (solute carrier family 16 member 8)
- SLC19A3 (solute carrier family 19 member 3)
- STX1A (syntaxin 1A)
- TLN1 (talin 1)
- TNFSF14 (TNF superfamily member 14)
- TTC21A (tetratricopeptide repeat domain 21A)
- TTC39B (tetratricopeptide repeat domain 39B)
- UBFD1 (ubiquitin family domain containing 1)
- ZDBF2 (zinc finger DBF-type containing 2)
- ZKSCAN7 (zinc finger with KRAB and SCAN domains 7)
- ZNF672 (zinc finger protein 672)
- ZNF852 (zinc finger protein 852)

Set: PMC10243915-uxad037 Suppl Supplementary Table S1B-Table s3b.pdf-120-KLF10 KLF10
Study: PMC10243915
